Signal peptidase complex
Homo sapiens, Enrichr library Jensen COMPARTMENTS

Set type: proteins located in a subcellular compartment
Resource: http://compartments.jensenlab.org/

Genes (151):
AACS, ABCB9, ABCG4, ADAMTS10, ADAMTSL1, ADGRL3, AMY2A, APOA2, APOC3, APOD, APOM, ARSB, AVP, B3GNT2, BCKDHA, BMP1, C1R, C1S, CALY, CCAR1, CCL16, CD248, CES1, CES2, CFB,
CLPP, CLPX, CNNM2, COL4A1, CRYGB, CSH1, CSH2, CSHL1, CTSC, CTSG, CYB5A, CYS1, DDRGK1, DNAJB6, DPM1, DYNLL1, DYNLRB1, ECE1, EDNRB, ELN, ENPEP, ENPP1, ENPP2, ERVW-1, FA2H,
FAM20C, FAM3B, FBN1, FCER2, FURIN, GAST, GEMIN6, GEMIN7, GOLPH3, GP2, GTPBP1, GYPA, GZMM, HLA-E, HM13, HSPA6, HTRA1, IARS1, IARS2, IGSF1, IL18BP, IPO5, KLK11, KLKB1, KLRC1,
KRAS, L1CAM, LAP3, LCMT2, LINC-PINT, LPA, LPP, LRPAP1, MBTPS1, MCHR2, MED12L, MED30, MME, MPI, MYCBP2, NFE2L3, NLE1, NLRC4, NPTXR, NR5A1, NUDT2, OMA1, OTP, PCSK2, PCSK6,
PDS5A, PGRMC2, PPIB, PRL, PRNP, PRR16, PRR4, PRTN3, PSCA, PSMD12, PSPC1, PTH, RAF1, RBM14, REM1, RNASE1, RPN1, RPN2, RRS1, RS1, SEC11A, SEC11C, SEC61A1, SEC62, SEC63,
SEMG1, SERPINB9, SHC2, SLC12A3, SLPI, SLURP1, SPCS1, SPCS3, SPINK1, SRPRA, TFF1, THOP1, TLR2, TMPRSS15, TRIM72, TSHB, UAP1, USH2A, USHBP1, VEZF1, WDR7, YJU2B, YME1L1, ZBTB22, ZC3HAV1,
ZFYVE9
